# establishment of protein localization to chromatin

Organism: Xenopus laevis
Source: Gene Ontology annotations
Aspect: biological process
Evidence codes: ISS sequence or structural similarity

The directed movement of a protein to a part of a chromosome that is organized into chromatin.

Genes annotated directly (2):
- lrwd1.L (leucine-rich repeats and WD repeat domain containing 1 L homeolog): acts upstream of or within, ISS
- parp1.L (poly(ADP-ribose) polymerase 1 L homeolog): acts upstream of or within, ISS

Identifier: GO:0071169
Synonyms: establishment of protein localisation to chromatin
Parent terms: is a establishment of protein localization to chromosome
